Organism: Caenorhabditis elegans
Source: WormEnrichr library GO Biological Process AutoRIF Predicted zscore
Set type: genes predicted for the term from their co-expression with genes already linked to it

Genes (200):
unc-36 qui-1 mrp-1 kvs-1 rbf-1 frpr-5 scd-2 unc-14 K09E4.4 srlf-32 lgc-58 T21C9.6 ZK1290.13 W05F2.7 F35B12.10 adt-2 haf-7 T28D6.5 tyra-3 pitp-1 ncr-1 lev-10 tom-1 slo-2 fard-1
msa-1 T12A7.2 T19D12.6 pept-3 unc-58 lite-1 F54G2.1 tax-6 kola-5 F57C7.4 smp-2 pde-6 unc-53 enpp-1 F13D2.1 abt-2 pgal-1 unc-18 dlk-1 saeg-1 gei-1 nlp-99 tyr-6 gpr-158 Y47G6A.5
pdfr-1 C34F6.10 unc-79 unc-2 scav-1 pde-4 ipla-7 kcc-2 T19D12.2 R13H7.2 nep-21 unc-25 Y102A11A.3 bar-1 gcy-32 pgp-3 R07E3.1 egl-8 exc-5 sbt-1 Y70G10A.3 flp-9 gcp-2.1 pgp-11 nhr-45
trk-1 unc-10 pcp-1 ZC443.4 F32B5.7 F28C1.3 plc-1 jun-1 dct-6 tat-2 unc-13 Y9C2UA.1 pghm-1 tmc-1 F07A11.4 haly-1 acy-4 cest-26 xbx-5 mec-18 fshr-1 sma-10 mca-3 tbc-7 C26D10.6
ncx-2 gem-1 fbl-1 Y54F10AM.8 ncs-2 B0303.11 F44G4.7 madd-4 math-26 avr-15 H11E01.3 npr-28 lron-5 lgc-4 cpz-2 F55H12.3 rskn-2 glt-4 daf-7 dop-5 nlp-21 abts-3 pgp-12 acy-3 nlp-14
lin-2 rhgf-1 F47G3.1 kin-29 itx-1 C44H9.5 klp-4 catp-7 lim-9 fig-1 unc-104 nep-2 kcnl-3 dop-2 gpcp-1 mec-1 T23F2.2 ida-1 rege-1 dgk-5 F46G10.2 crim-1 drh-2 unc-80 frpr-9
kin-1 egl-10 dmsr-8 F21D12.3 itr-1 lin-18 lgc-39 twk-17 ifo-1 nep-11 cccp-1 cpna-5 ceh-18 hif-1 klf-1 math-4 nrx-1 dapk-1 tpa-1 K02F2.5 tps-1 shk-1 unk-1 K05F1.6 H03A11.2
esyt-2 gon-1 camt-1 nhr-144 mgl-2 pah-1 ampd-1 mec-7 gcy-28 lfi-1 H10D12.2 trak-1 clh-2 mpz-1 snet-1 T27A10.2 pes-7 exp-2 hir-1 apt-9 kcnl-1 gbb-2 lfe-2 ilcr-1 ace-2

Set: cellular metal ion homeostasis (GO:0006875)
